GO term: positive regulation of intermediate filament depolymerization
Species: Macaca mulatta
Database: Gene Ontology annotations
Description: Any process that activates or increases the frequency, rate or extent of intermediate filament depolymerization.
Identifier: GO:0030844
Synonyms: up regulation of intermediate filament depolymerization; up-regulation of intermediate filament depolymerization; upregulation of intermediate filament depolymerization
Parent terms: is a regulation of intermediate filament depolymerization; is a positive regulation of cytoskeleton organization; is a positive regulation of protein depolymerization
Regulates: positively regulates intermediate filament depolymerization
Aspect: biological process
Evidence codes: IBA biological aspect of ancestor

Genes annotated directly (1):
- NES (nestin): involved in, IBA
